astrocyte projection
Canis lupus familiaris, Gene Ontology annotations

A prolongation or process extending from the soma of an astrocyte and wrapping around neurons.

Identifier: GO:0097449
Synonyms: astrocyte process
Parent terms: is a glial cell projection
Child terms with annotated genes: astrocyte end-foot (3)
Aspect: cellular component
Evidence codes: IEA electronic annotation

Genes annotated directly (2):
- PINK1 (PTEN induced kinase 1): located in, IEA
- GFAP (glial fibrillary acidic protein): located in, IEA

Further genes annotated to more specific terms (2):
- CLCN2 (chloride voltage-gated channel 2)
- HEPACAM (hepatic and glial cell adhesion molecule)
